absent cochlea
Mus musculus, Mouse Genome Informatics, Mammalian Phenotype annotations of single-gene genotypes

absence or agenesis of the spiral-shaped bony canal in the inner ear containing the hair cells that transduce sound

Identifier: MP:0003147
Parent terms: is a abnormal cochlea morphology

Genes whose perturbation gives this phenotype (6):
- Eya1 (EYA transcriptional coactivator and phosphatase 1): Eya1<tm1Rilm>/Eya1<tm1Rilm> PMID:16916509; Eya1<bor>/Eya1<tm1Rilm> PMID:18678597
- Foxi1 (forkhead box I1): Foxi1<tm1Sven>/Foxi1<tm1Sven> PMID:9843211
- Hoxa1 (homeobox A1): Hoxa1<tm1Ipc>/Hoxa1<tm1Ipc> PMID:11528388
- Pax2 (paired box 2): Pax2<tm1Pgr>/Pax2<tm1Pgr> PMID:15242798; Pax2<tm1Cjt>/Pax2<tm1Cjt> PMID:11804780; Pax2<tm1Mbu>/Pax2<tm1Mbu> PMID:10934015
- Six1 (sine oculis-related homeobox 1): Six1<tm1Kwk>/Six1<tm1Kwk> PMID:14695375
- Tbx1 (T-box 1): Tbx1<tm1Pa>/Tbx1<tm1Pa> PMID:15652707; Tbx1<tm1Bld>/Tbx1<tm1Bld> PMID:12913075
